MP_INCREASED_SUSCEPTIBILITY_TO_PICORNAVIRIDAE_INFECTION
Mus musculus, MSigDB 2026.2.Mm, Mammalian Phenotype Ontology

increase in the likelihood that an organism will develop ill effects from infection with a Picornaviridae virus or from components of or toxins produced by a Picornaviridae virus

Exact source: MP:0020937

Members (22):
Tlr3, Eif2ak2, Mavs, Rnasel, Irf3, Mmp9, Irf7, Atf2, Stat2, Fasl, Fas, Cd4, Ifnar1, Tyk2, Ifih1, Ticam1, Myd88, Gt(ROSA)26Sor, Trim65, Cd8a, Prf1, Dhx58
